Organism: Caenorhabditis elegans
Source: WormEnrichr library GO Cellular Component GeneRIF Predicted zscore
Set type: genes predicted for the term from their co-expression with genes already linked to it

Genes (200):
act-2, air-1, ani-1, aph-1, ari-1.4, B0432.10, bath-42, bub-3, C24D10.4, C27C12.3, C49F5.6, C50B6.3, capg-2, ccr-4, cdc-5L, cdk-1, cdl-1, ced-4, ced-9, chk-1, chtl-1, cpg-1, crml-1, crn-1, cyb-1,
cyb-2.2, cyk-4, dnj-5, dpff-1, dpy-30, drsh-1, dscc-1, dsh-2, dut-1, efl-1, egg-3, ekl-5, ent-5, ergo-1, F02E8.4, F14D7.2, F14H3.5, F18A1.7, F19B10.5, F23D12.2, F26G5.1, F31F6.1, F31F6.2, F31F6.3, F40F8.11,
F41G3.6, F52B5.2, F54D5.5, F55A12.5, fbxa-153, fbxa-170, fsn-1, fzy-1, gfl-1, gld-3, glp-1, gmpr-1, gpd-1, gpd-4, grld-1, gyg-2, hat-1, hcp-6, hda-1, hda-3, hel-1, hmp-2, hrpa-1, hrpf-2, hrpk-1,
hsr-9, hst-6, htz-1, icp-1, isw-1, K09E3.7, lag-1, lex-1, lido-9, lin-53, lin-54, lsd-1, marc-3, mcm-2, mcm-3, mcm-4, mcm-5, mcm-6, mcm-7, meg-1, meg-2, meg-3, meg-4, mes-1, mes-4,
mex-1, mex-5, mex-6, mig-14, mig-5, mis-12, mom-5, mrg-1, nasp-2, nemp-1, nfya-1, nmat-2, npp-10, npp-12, npp-19, npp-5, npp-8, oma-2, orc-1, orc-4, paa-1, pabp-2, par-2, pbrm-1, pcn-1,
picc-1, pid-3, pig-1, pigv-1, plk-1, pola-1, pold-1, pos-1, pri-1, prp-19, psf-3, ptr-2, puf-11, puf-5, puf-6, puf-7, R04D3.3, R05G9.3, R09A8.2, R09F10.3, rae-1, ran-1, rif-1.1, rnr-1, rpb-3,
rpn-6.1, rpn-9, rsp-2, rsp-6, sam-4, scc-1, skp-1, slc-17.2, snr-2, snr-4, spn-4, spt-16, sun-1, sup-17, sup-46, swan-1, swsn-2.2, swsn-6, swsn-7, T09B9.1, T19H12.2, tag-266, tba-1, tba-2, tbb-1,
tbg-1, tbp-1, tdpt-1, trcs-1, trcs-2, ulp-2, unc-59, usip-1, usp28, W06B4.1, W06D11.1, wago-1, wdr-5.1, wdr-5.3, wee-1.3, Y24F12A.1, Y54F10AM.11, Y92H12BR.3, zen-4, zif-1, zipt-11, zipt-2.4, zwl-1, zyg-11, zyg-12

Set: pronucleus (GO:0045120)
